Set: 4-Hydroxycyclophosphamide
Species: Homo sapiens
Database: Harmonizome dataset HMDB Metabolites of Enzymes
Description: A phosphorodiamide that consists of 2-amino-1,3,2-oxazaphosphinan-4-ol 2-oxide having two 2-chloroethyl groups attached to the exocyclic nitrogen. (Chemical Entities of Biological Interest Ontology, CHEBI_1864)
Link: http://www.hmdb.ca/metabolites/HMDB13856
Set type: metabolite
Association: protein-metabolite associations by manual literature curation
Measurement: association by literature curation

Genes (10):
ABCB1, CYP2A6, CYP2B6, CYP2C18, CYP2C19, CYP2C8, CYP2C9, CYP2D6, CYP3A4, CYP3A7
